Transcription factor: ZNF607 (zinc finger protein 607)
Species: Homo sapiens
Database: ChEA3 tissue library, circulatory
Content: genes co-expressed with the factor in samples of this tissue

Co-expressed genes (300):
NTN3, ZFYVE9, EXOC4, KLHL36, RIMKLBP2, RP11-458D21.5, TAS1R3, AC006195.2, AC003989.4, AP004289.1, RTL1, GPR79P, ZNF805, ELP1, ENPP7P1, RP11-613M10.8, CAND1, TP53BP1, ENPP7P12, ERCC6, ZSCAN20, AKR1E2, AC007312.3, TMX2P1, ZNF45,
AC004945.1, ZNF845, ELOBP4, RP11-439M15.1, RP11-212D19.5, IFT140, RP11-175B9.2, CSDE1, RP11-395C17.1, AC127070.1, GPRASP2, ZNF132, RXFP4, SKIC3, NBAS, FBH1, RP11-506H20.2, RP11-467J12.3, AF011889.5, VPS16, RP11-486G15.1, ZNF616, OR7E13P, PMS2P3, YBX1P7,
INVS, IFT172, RP11-1236K1.8, AC096949.1, OR13E1P, ABCB6, CSNK1G2P1, RP13-39P12.2, ELP2, RBSN, TTC23, PFKL, VIRMA, POT1, OR2A1, CLNS1A, NDUFA9P1, DNM1P47, ANKRD27, ACTG1P10, PDXDC1, GRIA3, TBC1D14, EIF4B, CTD-2547E10.3,
RP11-98J23.2, PRMT1P1, RP11-403I13.4, SBF1, ASCC3, VPS50, MBTPS1, AC005086.3, RAB5CP1, RP11-293K19.1, HSD17B4, ZNF816, ZNF112, LGR6, KHNYN, QRSL1P2, RP11-368J21.4, HECTD1, SMYD3, RETREG2, ZNF491, DOCK1, ATP8B2, ALKBH5, KCNK15,
MKRN5P, GLUD1, TRIM32, SLC12A4, SLC7A5P2, DCTN1, HDLBP, MPDZ, AP004290.1, AL109923.1, ELOA2, SMG1P6, SLC22A13, RPS3P2, PTPRS, ENO1P4, FRRS1, GOLGA3, PHB1P12, CTBP2P8, ZNF221, RP11-465I4.3, RIMBP3, ELOA3BP, TK2,
PARG, USP9X, EML2, ZNF337, FBXW11, GUSBP4, FLNA, BBS12, OR5BJ1P, AC092835.2, LAMB2, AC012362.3, AIG1, ACTR8, PHB1P2, DSTYK, KRT18P31, FTH1P25, AHNAK2, FAT1, MARCKSL1P1, SNAP47, ANKRD61, RP11-476I15.5, COX5BP3,
PTPRU, DHX40, PHB1P21, SAMD11P1, IRX1, ZDHHC7, BICD2, SLC9D1, DHX32, ATMIN, PFKM, ZNF510, SPTBN4, ATRN, SPATA18, ALG12, PPL, KDM5A, RP11-603K19.1, DPYD, FAN1, SEC23A, BBS9, SLC2A3P4, WDFY1,
SPECC1L, RP11-379P1.4, SDHAP1, STT3B, RP11-49K24.9, ERGIC3, COPA, ADCY9, BRINP1, ZBTB47, ZNF460, RP11-263K4.1, FAM106DP, GNG10P1, USP32, RP11-780M14.1, PPP1R8P1, SNX18, ZNF211, COPB2, SRGAP2D, FLYWCH1P1, KRT8P46, STXBP5, KLHL12,
STAT2, ZNF671, ALDH18A1, GUSBP9, SNX25, SNX29P1, PLXNA1, LSM1P1, MIB2, YPEL4, ZKSCAN5, CDHR5, FBXO21, HTR2B, TOPORSLP, MFN1, SLC2A3P1, PKD1, ZNF343, ZNF229, UBE2CP1, TIGD6, RP11-12A20.4, AMOTL1, VPS41,
ADAM1A, TRAPPC11, AC017028.1, AC092718.1, CLIP2, BLID, AC018442.1, OR6L2P, SOCS7, PARD3, TRAPPC8, RP11-574F21.3, CUL4A, AC003989.3, KLHL22, CH17-39B16.2, IFT70A, UBE2Q2P4Y, UBE2Q2P5Y, ACTG1P14, RP11-317B17.4, IARS1, SEPTIN8, SLC25A39P1, ACTG1P18,
RPL7AP2, CLEC2A, ZNF322, MMP27, RNF152P1, PIGN, STRIP1, HAO2, MTMR4, RP11-824M15.3, AC023908.1, RP11-152F13.10, ANKIB1, MIB1, PAM, HMCN1, RP11-359B20.1, SBSN, RP11-5N19.3, PELI3, SNAI3, MED23, TAS2R50, RP11-239C9.1, TAS2R19,
WDR11, CRK, RP11-60E8.4, ZNF75A, PDZRN3, HEATR5A, RIC1, RP11-169K17.2, RP11-616K22.1, SDHAP2, DUTP7, PRDX2P1, RBM22P4, CTB-159G17.4, HHIPL1, AQP11, DOP1A, EIF4A2, TMLHE, KDM4A, RP11-702M1.2, RP11-956A19.1, DCTN5, SNURF, TRIO
